# developmental and epileptic encephalopathy 61

Organism: Rattus norvegicus
Source: Rat Genome Database disease ontology annotations
Evidence codes: ISO sequence orthology

A developmental and epileptic encephalopathy that has material basis in homozygous or compound heterozygous mutation in the ADAM22 gene on chromosome 7q21.

Genes annotated directly (1):
- Adam22 (ADAM metallopeptidase domain 22): ISO from OMIM; ISO from ClinVar PMID:25741868

Identifier: DOID:0080434
Synonyms: ADAM22-RELATED CONDITION; DEE61; early infantile epileptic encephalopathy 61; EIEE61
Parent terms: is a early infantile epileptic encephalopathy; is a autosomal recessive disease; is a developmental and epileptic encephalopathy
